# Methylmalonic acidemia

Organism: Homo sapiens
Source: Enrichr library Rare Diseases AutoRIF Gene Lists
Set type: genes associated with a disease
Resource: https://amp.pharm.mssm.edu/geneshot/

Genes (101):
ABCA4 ABCC8 ABCD4 ACSF3 ADAMTS13 AGA AIDA ALB ALDH6A1 ALK AQP1 AQP2 ASL ATR BCKDHA BCKDHB BCL11A BCL2L11 C2 C3 C5 C6 C9 CA2 CASP3
CBL CBLB CBLC CD320 CD46 CDKL5 CMBL COG6 CPT2 CTNS DLD EGFR ERG FGF21 G6PD GALE HCFC1 HLA-A HLA-B HP IL1B IL2 INA INS KARS1
KCNJ11 KIN KLF4 KY LMBRD1 MADD MAL MALL MARCO MCC MCEE MGA MICA MMAA MMAB MMACHC MMADHC MMUT MTHFD1 MTHFR MTOR MTRR MYC NAGS NOS1
NOTO OTC PAH PCCA PCCB PKHD1 PNP PTGS2 PTS REN SLC22A5 SOX2 SOX6 SUCLA2 SUCLG1 SUCLG2 TG TGFB1 THAP11 TLE5 TNF TSC1 TSC2 UBC UMOD
VIT
